Organism: Mus musculus (genes given as human orthologs)
Source: Harmonizome dataset MPO Gene-Phenotype Associations
Set type: phenotype
Association: gene-phenotype associations from phenotyping studies of knockout mice
Measurement: association by various assays depending on phenotype

Genes (32):
NR0B2, NR1I3, DLL1, YIPF6, SELENOP, FADS2, HSPA4L, CTH, PEX7, CYP1A1, B3GNT6, AGRP, GPR15, SCP2, PNRC2, TKTL1, ACSS1, PMCH, HMGN3, AQP3, ATP12A, NLRP6, ATP8B1, ADAM17, LIF,
SGK1, AMACR, MAP3K8, EIF2AK4, MUC2, IL17RE, TDP2

Gene set: increased susceptibility to weight loss
greater decrease in body weight over time when compared to the average decrease in weight in response to dietary modification, fasting or caloric restriction, infection or xenobiotic treatment (Mammalian Phenotype Ontology, MP_0010180)
Link: http://www.informatics.jax.org/searches/Phat.cgi?id=MP:0010180
